GO term: acquisition of nutrients from host
Species: Candida tropicalis MYA-3404
Database: Gene Ontology annotations
Description: The process that begins with the production and formation of structures and molecules in an organism that are required for the acquisition and utilization of nutrients from its host organism, and the ends with the acquirement of the nutrients. The host is defined as the larger of the organisms involved in a symbiotic interaction.
Identifier: GO:0044002
Parent terms: is a biological process involved in interaction with host
Aspect: biological process
Evidence codes: IEA electronic annotation

Genes annotated directly (1):
- CYB2 (Cyb2p): acts upstream of or within, IEA
